Organism: Macaca mulatta
Source: Gene Ontology annotations
Aspect: biological process
Evidence codes: IEA electronic annotation

Genes annotated directly (2):
- MEF2C (myocyte enhancer factor 2C): involved in, IEA
- SOST (sclerostin): involved in, IEA

GO term: cellular response to parathyroid hormone stimulus
Any process that results in a change in state or activity of a cell (in terms of movement, secretion, enzyme production, gene expression, etc.) as a result of a parathyroid hormone stimulus.
Identifier: GO:0071374
Parent terms: is a cellular response to hormone stimulus; is a response to parathyroid hormone
